MP_ABNORMAL_NEURONAL_STEM_CELL_MORPHOLOGY
Mus musculus, MSigDB 2026.2.Mm, Mammalian Phenotype Ontology

any structural anomaly of an undifferentiated cell that originates from the neuroectoderm and has the capacity both to perpetually self-renew without differentiating and to generate multiple types of lineage-restricted progenitors

Exact source: MP:0012203

Members (5):
- Igf2bp1 (insulin-like growth factor 2 mRNA binding protein 1)
- Mir582 (microRNA 582)
- Manf (mesencephalic astrocyte-derived neurotrophic factor)
- Vit (vitrin)
- Fut9 (fucosyltransferase 9)
